# neuropeptide processing variant

Organism: Caenorhabditis elegans
Source: WormBase phenotype annotations

Variations in the chemical reactions and pathways involved in the formation and maturation of specialized peptidergic neurotransmitters encoded as preproproteins that are posttranslationally processed to yield bioactive neuropeptides compared to control (Wormatlas).

Genes whose perturbation gives this phenotype (1):
- pghm-1 (putative peptidylglycine alpha-hydroxylating monooxygenase 1): (allele) WBPaper00053772

Identifier: WBPhenotype:0001758
Parent terms: is a post translational processing variant; is a neuropeptide metabolism variant
